Organism: Homo sapiens
Source: miEAA, miRWalk GO mature

microRNAs (26):
- hsa-miR-146a-5p
- hsa-miR-141-3p
- hsa-miR-150-5p
- hsa-miR-181d-5p
- hsa-miR-92a-3p
- hsa-miR-877-3p
- hsa-let-7b-5p
- hsa-miR-148a-3p
- hsa-miR-335-5p
- hsa-miR-224-5p
- hsa-miR-98-5p
- hsa-miR-193b-3p
- hsa-miR-100-5p
- hsa-let-7g-5p
- hsa-miR-1-3p
- hsa-miR-125a-5p
- hsa-miR-26b-5p
- hsa-miR-148b-3p
- hsa-miR-744-3p
- hsa-miR-22-3p
- hsa-miR-18a-3p
- hsa-miR-21-5p
- hsa-miR-652-3p
- hsa-miR-9-5p
- hsa-let-7e-5p
- hsa-miR-328-3p

microRNA set: GO0002407 dendritic cell chemotaxis
